PMC5125867 F2
Homo sapiens, Enrichr library PFOCR Pathways 2023

Study: PMC5125867
Set type: genes read from a pathway figure of a published paper
Resource: https://pfocr.wikipathways.org/

Genes (10):
- BCL6 (BCL6 transcription repressor)
- CD44 (CD44 molecule (IN blood group))
- DNMT1 (DNA methyltransferase 1)
- ICOS (inducible T cell costimulator)
- IL21 (interleukin 21)
- IRF4 (interferon regulatory factor 4)
- MTOR (mechanistic target of rapamycin kinase)
- STAT3 (signal transducer and activator of transcription 3)
- SYK (spleen associated tyrosine kinase)
- TLR2 (toll like receptor 2)
